resistance to chemicals: increased (terephthalic acid)
Saccharomyces cerevisiae S288C, Saccharomyces Genome Database phenotype annotations

Parent terms: is a resistance to chemicals: increased

Genes whose perturbation gives this phenotype (1):
- PHO89 (Pho89p): overexpression, classical genetics, overexpression results in improved growth relative to wt in the presence of terephthalate PMID:42228540
